myeloid dendritic cell activation
Homo sapiens, miEAA, miRPathDB GO Biological process mature

microRNAs (3):
hsa-miR-503-3p, hsa-miR-590-5p, hsa-miR-574-3p
